GO term: negative regulation of T cell differentiation in thymus
Species: Macaca mulatta
Database: Gene Ontology annotations
Description: Any process that stops, prevents, or reduces the frequency, rate or extent of T cell differentiation in the thymus.
Identifier: GO:0033085
Synonyms: negative regulation of thymic T cell differentiation; negative regulation of thymocyte cell differentiation; negative regulation of thymocyte differentiation
Parent terms: is a regulation of T cell differentiation in thymus; is a negative regulation of T cell differentiation
Regulates: negatively regulates T cell differentiation in thymus
Child terms with annotated genes: negative regulation of immature T cell proliferation in thymus (3)
Aspect: biological process
Evidence codes: IEA electronic annotation

Genes annotated directly: involved in, IEA (4):
- FOXJ1 (forkhead box J1)
- BMP4 (bone morphogenetic protein 4)
- ZC3H8 (zinc finger CCCH-type containing 8)
- IHH (Indian hedgehog signaling molecule)

Further genes annotated to more specific terms (1):
- TMEM131L (transmembrane 131 like)
